# MP_ABNORMAL_CIRCULATING_ATRIAL_NATRIURETIC_FACTOR_LEVEL

Organism: Mus musculus
Source: MSigDB 2026.2.Mm, Mammalian Phenotype Ontology

deviation from the normal concentration of the peptide hormone in the blood that regulates the water-electrolyte balance and acts as a vasodilator

Members (6):
- Avpr1a (arginine vasopressin receptor 1A)
- Kcnj11 (potassium inwardly rectifying channel, subfamily J, member 11)
- Npr1 (natriuretic peptide receptor 1)
- Slc12a1 (solute carrier family 12, member 1)
- Slc4a5 (solute carrier family 4, sodium bicarbonate cotransporter, member 5)
- Vdr (vitamin D (1,25-dihydroxyvitamin D3) receptor)

Exact source: MP:0005521
